DNA-binding transcription activator activity
Homo sapiens, Gene Ontology annotations

A DNA-binding transcription factor activity that activates or increases transcription of specific gene sets.

Identifier: GO:0001216
Parent terms: is a DNA-binding transcription factor activity
Child terms with annotated genes: DNA-binding transcription activator activity, RNA polymerase II-specific (454)
Aspect: molecular function
Further genes annotated only to more specific terms: 438
Evidence codes: IBA biological aspect of ancestor; IDA direct assay; IEA electronic annotation; IMP mutant phenotype; ISS sequence or structural similarity

Genes annotated directly (28):
- RUNX2 (RUNX family transcription factor 2): enables, IDA PMID:12145306; IEA
- MYOD1 (myogenic differentiation 1): enables, ISS; IEA
- GATA4 (GATA binding protein 4): enables, IDA (has input NPPA; has input NOS3) PMID:29325903
- MACC1 (MET transcriptional regulator MACC1): enables, IDA PMID:19098908; IBA
- FOXC2 (forkhead box C2): enables, IDA PMID:9169153; IEA
- HIF1A (hypoxia inducible factor 1 subunit alpha): enables, IMP (occurs in ventricular cardiac muscle cell; part of cellular response to hypoxia; part of positive regulation of miRNA transcription; has input RNAcentral:URS0000347D0F_9606) PMID:33108349
- E2F5 (E2F transcription factor 5): enables, IDA (has input TP73) PMID:31028178
- MYOG (myogenin): enables, ISS; IEA
- E2F1 (E2F transcription factor 1): enables, IDA PMID:28992046; IEA
- BNC1 (basonuclin zinc finger protein 1): enables, IDA (part of positive regulation of transcription by RNA polymerase I) PMID:11152639
- NME2 (NME/NM23 nucleoside diphosphate kinase 2): enables, IDA (has input MYC) PMID:8392752
- MLXIPL (MLX interacting protein like): enables, IDA (part of lipid biosynthetic process; occurs in chromatin) PMID:21084751
- HDAC4 (histone deacetylase 4): enables, IDA (has input HIF1A; part of positive regulation of transcription by RNA polymerase II) PMID:19071119
- TBX6 (T-box transcription factor 6): enables, IDA PMID:39466177
- SOX10 (SRY-box transcription factor 10): enables, ISS; IEA
- NKX2-5 (NK2 homeobox 5): enables, IDA (has input NOS3) PMID:29325903
- ZNF416 (zinc finger protein 416): enables, IMP PMID:33625469
- CRX (cone-rod homeobox): enables, ISS (occurs in retina)
- IRF3 (interferon regulatory factor 3): enables, IDA PMID:8524823
- MEN1 (menin 1): enables, IEA
- NR4A3 (nuclear receptor subfamily 4 group A member 3): enables, IEA
- NR5A1 (nuclear receptor subfamily 5 group A member 1): enables, IDA PMID:39623453
- PPARA (peroxisome proliferator activated receptor alpha): enables, IDA PMID:26983400
- GRHL2 (grainyhead like transcription factor 2): enables, IDA (has input TERT) PMID:20938050
- HSF5 (heat shock transcription factor 5): enables, IEA
- HDAC5 (histone deacetylase 5): enables, IMP (has input HIF1A; part of positive regulation of transcription by RNA polymerase II) PMID:19071119
- ZNF341 (zinc finger protein 341): enables, IDA PMID:29907690
- SPI1 (Spi-1 proto-oncogene): enables, IDA (has input JDP2) PMID:20139074
